Disease: neurodevelopmental-craniofacial syndrome with variable renal and cardiac abnormalities
Species: Homo sapiens
Database: GenCC gene-disease validity submissions
Identifier: MONDO:0859190

Genes (1):
- ZMYM2 (zinc finger MYM-type containing 2): definitive (autosomal dominant, Ambry Genetics); strong (autosomal dominant, Labcorp Genetics (formerly Invitae)) PMID:22495311 PMID:26333423; strong (autosomal dominant, G2P) PMID:32891193; strong (autosomal dominant, PanelApp Australia) PMID:32891193
